Natural Killer Cell Inhibitory Receptor Signaling
Homo sapiens, Enrichr library Elsevier Pathway Collection

Set type: genes taking part in a curated pathway
Resource: http://www.transgene.ru/disease-pathways/

Genes (51):
ABL1, BAIAP2, CBL, CD300A, CEACAM1, CLEC2D, CRK, CSK, DOK1, DOK2, FYN, HLA-A, HLA-B, HLA-C, HLA-E, HLA-G, INPP5D, KIR2DL1, KIR2DL2, KIR3DL1, KIR3DL2, KLRA1P, KLRB1, KLRC1, KLRD1,
KLRG1, LAIR1, LAT, LCK, LCP2, LILRB1, LYN, MAP2K1, PAK1, PLCG1, PLCG2, PTPN11, PTPN6, PVR, RAC1, RAP1A, RAPGEF1, SIGLEC7, SIGLEC9, SYK, TIGIT, VAV1, VAV2, VAV3, WASF2,
ZAP70
